Organism: Mus musculus
Source: miEAA, GO Annotations indirect mature

microRNAs (2):
mmu-miR-1953, mmu-miR-382-5p

microRNA set: saccharopine dehydrogenase (NAD+, L-glutamate-forming) activity (GO:0047131)
